Synaptic term: extrinsic component of postsynaptic specialization membrane
Species: Homo sapiens
Database: SynGO
GO term: GO:0098892

Annotated genes (2):
- CYTH2 (cytohesin 2): PMID 11850456 (intacttissue, nonneuron, wb, generic, ip, y2h, antibody)
- NPTX2 (neuronal pentraxin 2): PMID 10399937 (intacttissue, cultneuron, em, confocal, ip, overexpression, antibody)
